# abnormal prepulse inhibition

Organism: Mus musculus
Source: Mouse Genome Informatics, Mammalian Phenotype annotations of single-gene genotypes
Further genes annotated only to more specific terms: 523

anomaly in the ability of a relatively mild stimulus to suppress the response to a strong, startle-eliciting stimulus

Genes whose perturbation gives this phenotype (18):
- Disc1 (disrupted in schizophrenia 1): Disc1<Rgsc1393>/Disc1<Rgsc1393> PMID:17481393; Disc1<Rgsc1390>/Disc1<Rgsc1393> PMID:17481393; Disc1<Rgsc1390>/Disc1<Rgsc1390> PMID:17481393; 1 more
- Fam20c (FAM20C, golgi associated secretory pathway kinase): Fam20c<tm1Lex>/Fam20c<tm1Lex> PMID:22732358
- Cntnap4 (contactin associated protein-like 4): Cntnap4<tm1Pele>/Cntnap4<+> PMID:24870235; Cntnap4<tm1Pele>/Cntnap4<tm1Pele> PMID:24870235
- Adra1d (adrenergic receptor, alpha 1d): Adra1d<tm1Gzt>/Adra1d<tm1Gzt> PMID:15196805
- Ntsr1 (neurotensin receptor 1): Ntsr1<tm1Pang>/Ntsr1<tm1Pang> PMID:19596359
- tmgc40: tmgc40/tmgc40 PMID:17629744
- Drd2 (dopamine receptor D2): Drd2<tm1Low>/Drd2<tm1Low> PMID:10341260
- tmgc11: tmgc11/tmgc11 PMID:17629744
- Timp2 (tissue inhibitor of metalloproteinase 2): Timp2<tm1Jjc>/Timp2<tm1Jjc> PMID:15979591
- tmgc62: tmgc62/tmgc62 PMID:17629744
- Grin3a (glutamate receptor ionotropic, NMDA3A): Grin3a<tm1Nnk>/Grin3a<tm1Nnk> PMID:15866554
- Taar1 (trace amine-associated receptor 1): Taar1<tm1Tdw>/Taar1<tm1Tdw> PMID:17212650
- Ckmt1 (creatine kinase, mitochondrial 1, ubiquitous): Ckmt1<tm2Bew>/Ckmt1<tm2Bew> PMID:14977190
- Reln (reelin): Reln<rl>/Reln<+> PMID:25845740
- Cdh2 (cadherin 2): Cdh2<em1Obir>/Cdh2<em1Obir> PMID:34702855
- Erbb4 (erb-b2 receptor tyrosine kinase 4): Erbb4<tm1Grl>/Erbb4<+> PMID:12145742
- Pdlim5 (PDZ and LIM domain 5): Pdlim5<Gt(XH199)Byg>/Pdlim5<+> PMID:23593136
- Nrg1 (neuregulin 1): Nrg1<tm2Zhou>/Nrg1<+> PMID:12145742

Identifier: MP:0003088
Parent terms: is a abnormal CNS synaptic transmission
Child terms with annotated genes: increased prepulse inhibition (68); decreased prepulse inhibition (461)
